Organism: Macaca mulatta
Source: Gene Ontology annotations
Aspect: molecular function
Evidence codes: IBA biological aspect of ancestor; IEA electronic annotation

Genes annotated directly (3):
- SVEP1 (sushi, von Willebrand factor type A, EGF and pentraxin domain containing 1): enables, IEA
- EMILIN1 (elastin microfibril interfacer 1): enables, IEA
- MADCAM1 (mucosal vascular addressin cell adhesion molecule 1): enables, IBA; IEA

GO term: integrin binding involved in cell-matrix adhesion
Any integrin binding that occurs as part of the process of cell-matrix adhesion.
Identifier: GO:0098640
Parent terms: is a integrin binding; is a cell-matrix adhesion mediator activity
